KATO-III_cell
Homo sapiens, Enrichr library Jensen TISSUES

Set type: genes or proteins expressed in a tissue or cell type
Resource: http://tissues.jensenlab.org/

Genes (13):
- BCL7B (BAF chromatin remodeling complex subunit BCL7B)
- BCL7C (BAF chromatin remodeling complex subunit BCL7C)
- FZD1 (frizzled class receptor 1)
- GIPC2 (GIPC PDZ domain containing family member 2)
- GPR107 (G protein-coupled receptor 107)
- GPR146 (G protein-coupled receptor 146)
- GPR160 (G protein-coupled receptor 160)
- HSA-MIR-1226-3P
- HSA-MIR-1227-3P
- RGS19 (regulator of G protein signaling 19)
- TMEM207 (transmembrane protein 207)
- UNG (uracil DNA glycosylase)
- ZNF664 (zinc finger protein 664)
